Organism: Danio rerio
Source: Alliance of Genome Resources disease annotations
Evidence codes: IEA electronic annotation

Associated genes (1):
- kdm1a (lysine demethylase 1a): implicated via orthology, IEA based on KDM1A (Hsa)

Further genes annotated to more specific terms (2):
armc5, gnas

Disease: ACTH-independent macronodular adrenal hyperplasia
A primary hyperaldosteronism characterized by multiple bilateral adrenocortical nodules that cause a striking enlargement of the adrenal gland and production of an excess of cortisol.
Identifier: DOID:0111622
Synonyms: Cushing syndrome due to macronodular adrenal hyperplasia; massive macronodular adrenocortical disease; MMAD
Parent terms: is a primary hyperaldosteronism
Child terms with annotated genes: ACTH-independent macronodular adrenal hyperplasia 1 (1); ACTH-independent macronodular adrenal hyperplasia 2 (1)
